# DOCK11

Organism: Homo sapiens
Source: miEAA, miRTarBase mature

microRNAs (42):
- hsa-miR-4293
- hsa-miR-6516-5p
- hsa-miR-455-3p
- hsa-miR-6789-3p
- hsa-miR-6851-5p
- hsa-miR-6787-3p
- hsa-miR-4468
- hsa-miR-6499-3p
- hsa-miR-15a-5p
- hsa-miR-103a-3p
- hsa-miR-4662b
- hsa-miR-497-5p
- hsa-miR-4534
- hsa-miR-195-5p
- hsa-miR-143-5p
- hsa-miR-4695-3p
- hsa-miR-424-5p
- hsa-miR-6086
- hsa-miR-377-5p
- hsa-miR-107
- hsa-miR-6838-5p
- hsa-miR-16-5p
- hsa-miR-6771-3p
- hsa-miR-15b-5p
- hsa-miR-4802-5p
- hsa-miR-122-5p
- hsa-miR-8082
- hsa-miR-5693
- hsa-miR-6807-5p
- hsa-miR-4786-5p
- hsa-miR-92b-3p
- hsa-miR-5698
- hsa-miR-6849-3p
- hsa-miR-4463
- hsa-miR-4426
- hsa-miR-99a-5p
- hsa-miR-335-5p
- hsa-miR-4647
- hsa-miR-3689d
- hsa-miR-504-3p
- hsa-miR-4494
- hsa-miR-652-3p
